Organism: Pseudomonas aeruginosa PAO1
Source: Gene Ontology annotations
Aspect: biological process
Evidence codes: IBA biological aspect of ancestor

Genes annotated directly (1):
- uraA (uracil permease): involved in, IBA

GO term: uracil import across plasma membrane
The directed movement of uracil from outside of a cell, across the plasma membrane and into the cytosol.
Identifier: GO:0098721
Synonyms: uracil import into cell
Parent terms: is a import across plasma membrane; is a uracil transmembrane transport
